wound healing, spreading of cells
Homo sapiens, Harmonizome dataset GO Biological Process Annotations 2023

The migration of a cell along or through a wound gap that contributes to the reestablishment of a continuous surface. (Gene Ontology, GO_0044319)

Link: http://amigo.geneontology.org/amigo/term/GO_0044319
Set type: biological process
Association: gene-biological process associations from curated gene annotations
Measurement: association by literature curation

Genes (26):
MRTFA PDPN WNT7A ARHGAP24 ACVRL1 CARMIL2 ADAM17 LCP1 ARHGAP35 TMEFF2 DDR1 PDCD10 TOR1A LRG1 CEACAM1 CD151 ITGA5 RHOA MMP12 FLNA ITGB1 COL5A1 CCNA2 PLET1 RHOC
CD44
